G protein-coupled acetylcholine receptor activity
Xenopus laevis, Gene Ontology annotations

Combining with acetylcholine and transmitting the signal across the membrane by activating an associated G-protein; promotes the exchange of GDP for GTP on the alpha subunit of a heterotrimeric G-protein complex.

Identifier: GO:0016907
Synonyms: acetylcholine receptor activity, G-protein coupled; G protein coupled acetylcholine receptor activity; G-protein coupled acetylcholine receptor activity; metabotropic acetylcholine receptor activity; muscarinic acetylcholine receptor activity
Parent terms: is a G protein-coupled amine receptor activity; is a acetylcholine receptor activity; is a G protein-coupled neurotransmitter receptor activity
Aspect: molecular function
Evidence codes: IEA electronic annotation

Genes annotated directly: enables, IEA (9):
- chrm4.S (cholinergic receptor, muscarinic 4 S homeolog)
- chrm4.L (cholinergic receptor, muscarinic 4 L homeolog)
- chrm2.S (cholinergic receptor, muscarinic 2 S homeolog)
- chrm2.L (cholinergic receptor, muscarinic 2 L homeolog)
- chrm5.S (cholinergic receptor, muscarinic 5 S homeolog)
- chrm3.L (cholinergic receptor, muscarinic 3 L homeolog)
- chrm1.L (cholinergic receptor, muscarinic 1 L homeolog)
- chrm1.S (cholinergic receptor, muscarinic 1 S homeolog)
- chrm5.L (cholinergic receptor, muscarinic 5 L homeolog)
